Organism: Mus musculus
Source: Gene Ontology annotations
Aspect: biological process
Evidence codes: IMP mutant phenotype

Genes annotated directly (2):
- Nkx2-5 (NK2 homeobox 5): involved in, IMP PMID:18689573
- Notch1 (notch 1): involved in, IMP PMID:21266778

Further genes annotated to more specific terms (4):
- Kcnj8 (potassium inwardly-rectifying channel, subfamily J, member 8)
- Bmpr1a (bone morphogenetic protein receptor, type 1A)
- Maml1 (mastermind like transcriptional coactivator 1)
- Tbx5 (T-box 5)

GO term: atrioventricular node development
The process whose specific outcome is the progression of the atrioventricular (AV) node over time, from its formation to the mature structure. The AV node is part of the cardiac conduction system that controls the timing of ventricle contraction by receiving electrical signals from the sinoatrial (SA) node and relaying them to the His-Purkinje system.
Identifier: GO:0003162
Synonyms: AV node development
Parent terms: is a cardiac muscle tissue development; part of cardiac conduction system development
Child terms with annotated genes: atrioventricular node cell differentiation (5)
